Relations of Homo sapiens ADGRG4 in curated interaction databases, through Pathway Commons

ADGRG4 interacts with CEP72 (BioGRID) [PMID 23443559]; H2BC9 (IntAct/BioGRID) [PMID 30021884]; PRKN (BioGRID) [PMID 35509820].